# lncRNA binding

Organism: Canis lupus familiaris
Source: Gene Ontology annotations
Aspect: molecular function
Evidence codes: IEA electronic annotation

Binding to a long noncoding RNA (lncRNA).

Genes annotated directly: enables, IEA (14):
CSDE1, DDX17, DNMT1, DNMT3A, EEF2, KDM1A, PDIA3, PPME1, RBM33, SIRT6, STAT3, SUGT1, SUZ12, YY1

Identifier: GO:0106222
Synonyms: long noncoding RNA binding
Parent terms: is a RNA binding
